Organism: Homo sapiens
Source: KEA3, Cheng.KSIN library
Content: kinase-substrate interactions compiled by Cheng and colleagues

Substrates (14):
APTX, C5AR1, CD5, CHAT, DAB2, GRK2, GSK3A, GSK3B, KCNC4, KIR3DL1, MAPT, MMP14, NGFR, RPS6KB2

Kinase: PRKCG (protein kinase C gamma)
